Organism: Homo sapiens
Source: Enrichr library BioPlanet 2019
Set type: genes taking part in a curated pathway
Resource: https://tripod.nih.gov/bioplanet/

Genes (102):
ADCY1, ADCY2, ADCY3, ADCY4, ADCY5, ADCY6, ADCY7, ADCY8, ADCY9, AKT1, AKT1S1, AKT2, AKT3, BAD, BTC, CALM1, CAMK4, CASP9, CDC37, CDK1, CDKN1A, CDKN1B, CHUK, CREB1, CUL5,
EGF, EGFR, ERBB2, ERBB3, ERBB4, ERBIN, EREG, FOXO1, FOXO3, FOXO4, FYN, GAB1, GRB2, GRB7, GRK2, GSK3A, GSK3B, HBEGF, HRAS, HSP90AA1, ITPR1, ITPR2, ITPR3, KRAS, MAP2K1,
MAP2K2, MAPK1, MAPK3, MAPKAP1, MATK, MDM2, MLST8, MTOR, NR4A1, NRAS, NRG1, NRG2, NRG3, NRG4, PDE1A, PDE1B, PDE1C, PDPK1, PHLPP1, PIK3CA, PIK3R1, PLCG1, PRKACA, PRKACB, PRKACG,
PRKAR1A, PRKAR1B, PRKAR2A, PRKAR2B, PRKCA, PRKCD, PRKCE, PRKCG, PTEN, RAF1, RICTOR, RNF41, RPS27A, RPS6KB2, SHC1, SOS1, SRC, STUB1, THEM4, TRIB3, TSC2, UBA52, UBB, UBC, USP8,
YES1, YWHAB

Gene list: Signaling by ERBB2
